Relations of Homo sapiens FOXK2 in MSigDB transcription factor motif sets, through Pathway Commons

FOXK2 has its expression controlled by POU2F1.